Apodemus mystacinus: curated Gene Ontology annotations
Source: UniProt-GOA
Evidence codes: ISS sequence or structural similarity

mitochondrial inner membrane (cellular component, GO:0005743)
- MT-CYB (Cytochrome b): located in, ISS
- MT-CO2 (Cytochrome c oxidase subunit 2): located in, ISS

respiratory chain complex IV (cellular component, GO:0045277)
- MT-CO2: part of, ISS

cytochrome-c oxidase activity (molecular function, GO:0004129)
- MT-CO2: enables, ISS; contributes to, ISS
